Organism: Homo sapiens
Source: ChEA3 tissue library, fibroblast
Content: genes co-expressed with the factor in samples of this tissue

Co-expressed genes (300):
COPE, CHLSN, TBCB, GUK1, MRPS34, COX8A, PFN1, SCAND1, MZT2B, STUB1, CCDC124, CLTA, CLTB, TMEM160, CYC1, MRPL12, MRPL28, NDUFB7, RBM42, TRIR, NDUFS8, ADRM1, AURKAIP1, ATP5F1D, MRPL41,
CHCHD2, ARL6IP4, MIF, BAD, TSSC4, NUBP2, GET3, RPS15, MZT2A, TMSB10, GPS1, RPS19BP1, HSPBP1, BBLN, PPP4C, MLF2, DOHH, WDR18, ARL2, DCTN3, MYDGF, FARSA, LMAN2, SLC39A3, UBB,
GFUS, DCXR, ATP6V0E2, SSNA1, PPP2R1A, PRDX5, PRELID1, GALK1, ISOC2, EDF1, ARF5, METTL26, NDUFB10, TMUB1, RUVBL2, TSPO, NDUFA13, BABAM1, RHOC, MTCH1, MRPS26, CDC34, PUF60, AP2S1, NDUFAF8,
TRAPPC5, MRPL4, YDJC, TSR3, ATP6V0B, YIF1B, EIF3G, RABAC1, EIF5A, MCRIP1, ATP6AP1, NAPA, JOSD2, SIRT6, MRPL38, MPG, YIF1A, UBTD1, NDUFA11, SGTA, LYPLA2, CLPP, MRPL23, EMP3, GPAA1,
RPL18, FAM174C, MAP1LC3A, SDF2L1, GET4, OVCA2, PPP1CA, ADISSP, GFER, OAZ1, SHARPIN, NME2, FLYWCH2, PSMD4, CCDC106, C1orf122, EMC6, FAU, CCDC85B, UBL5, MYL6, ZNHIT2, DNPH1, ABHD8, RTL8C,
GPX1, TNFRSF12A, EGLN2, SLC25A1, ROGDI, SLX1A, LSM4, NICOL1, DYNC2I2, NOSIP, CIAO2B, DGCR6L, SLC25A39, ENDOG, RPL35, TP53I13, DDX49, SPNS1, FASTK, UQCRC1, TRAPPC1, CAVIN3, SLX9, S100A16, ANTKMT,
B3GAT3, PSMC3, GALE, AUP1, IRF2BP1, DYNLRB1, NT5C, ZNF622, ARF1, RPL8, NAPRT, POLDIP2, TMED1, ATP6V0D1, ATP6V1F, FPGS, EXOSC4, ELOF1, COX6A1, APBB1, MAF1, GAMT, SNRPB, SIVA1, RPUSD1,
RPS6KB2, ATP5F1B, SCAMP3, PAF1, HMG20B, RNF5, NME3, TMEM147, CLIC1, NCBP2AS2, ATG4D, ARRDC1, SNRPD2, FADD, RNF126, PEBP1, PMVK, MRPL37, NDUFB11, AKR7A2, HSD17B10, PSMD13, UBE2J2, ROMO1, STX10,
EIF6, SPATC1L, C19orf53, APRT, HSPB1, LGALS1, SDHAF1, MAGEF1, ATG101, SLC75A1, BLVRB, SHISA5, CST3, SNAPC2, PTGES2, PSMA7, TRABD, ZNF444, ENTPD6, MAD1L1, FAAP20, POLR2E, CHMP6, DRAP1, ARMC6,
CYBA, RALY, VPS4A, NDUFA8, NOC4L, AAMP, CDC37, MCAT, TIMM17B, PPP1R14B, ARPC1B, NAA10, HSF1, RAB34, TRADD, BSG, SRM, ELOVL1, TWF2, ARFIP2, CORO1B, FBXL15, H2AJ, MCRIP2, ZNF205,
MICOS13, ERI3, STRA13, DPM2, GSTP1, BAIAP2, PRADC1, NDUFAB1, NHP2, PPP1R35, SIGIRR, ACOT7, PRPF31, AEN, PUSL1, KEAP1, PEF1, RELL2, TMEM141, RASSF7, ZFTRAF1, KLHDC3, TSEN34, COMTD1, NTHL1,
AGPAT2, TRMT112, ZDHHC16, NR1H2, MLST8, IMP3, POP7, COX4I1, PRMT1, DEDD2, WBP2, ZNF524, TBL3, NME4, TMEM205, SPSB3, B4GALT7, DDOST, MPST, CPTP, FXYD5, BRMS1, MACROD1, CCND3, PRR7

Transcription factor: PIN1 (peptidylprolyl cis/trans isomerase, NIMA-interacting 1)
